# TG(20:1(11Z)/22:5(4Z,7Z,10Z,13Z,16Z)/20:3n6)

Organism: Homo sapiens
Source: Harmonizome dataset HMDB Metabolites of Enzymes
Set type: metabolite
Association: protein-metabolite associations by manual literature curation
Measurement: association by literature curation

Genes (34):
CETP, LIPC, PNPLA4, MTTP, CEL, SLC27A1, LIPE, APOA1, MOGAT1, LIPG, PNLIPRP2, DGAT1, APOA4, PNLIPRP1, PNPLA3, MOGAT2, CD36, LIPF, APOB, CPT1B, LPL, PLB1, CPT2, DGAT2, MOGAT3,
APOE, PNLIP, LIPA, CES1, APOA5, CPT1A, MGLL, P4HB, APOC3

Link: http://www.hmdb.ca/metabolites/HMDB50725
